# GO0042274 ribosomal small subunit biogenesis

Organism: Mus musculus
Source: miEAA, miRWalk GO mature

microRNAs (1):
mmu-miR-1a-3p
